Phenotype: decreased fasting circulating glucose level
Species: Mus musculus
Database: Mouse Genome Informatics, Mammalian Phenotype annotations of single-gene genotypes
Description: reduction in the amount of glucose in the blood at some defined time point after eating compared to controls
Identifier: MP:0013278
Synonyms: decreased fasted circulating glucose level; reduced fasted circulating glucose level; reduced fasting circulating glucose level
Parent terms: is a decreased circulating glucose level; is a abnormal fasting circulating glucose level

Genes whose perturbation gives this phenotype (195):
- 4930563E22Rik (RIKEN cDNA 4930563E22 gene): 4930563E22Rik<tm1.1(KOMP)Vlcg>/4930563E22Rik<tm1.1(KOMP)Vlcg>
- Abhd16a: Abhd16a<tm1a(EUCOMM)Wtsi>/Abhd16a<tm1a(EUCOMM)Wtsi>
- Acadvl: Acadvl<em1(IMPC)H>/Acadvl<em1(IMPC)H>
- Actb: Actb<tm3.1(Sirt1)Npa>/Actb<+> PMID:17877786
- Adgra1: Adgra1<tm1.1Zgwg>/Adgra1<tm1.1Zgwg> PMID:33824276
- Adra2a: Adra2a<tm1.1(KOMP)Vlcg>/Adra2a<tm1.1(KOMP)Vlcg>
- Agl: Agl<tm1Geno>/Agl<tm1Geno> PMID:25092169
- Akr1b8: Akr1b8<tm1.1(KOMP)Vlcg>/Akr1b8<tm1.1(KOMP)Vlcg>
- Akr1d1: Akr1d1<tm1.1(KOMP)Vlcg>/Akr1d1<tm1.1(KOMP)Vlcg>
- Alg2: Alg2<tm1.1(KOMP)Vlcg>/Alg2<+>
- Alkbh7: Alkbh7<tm1.1Klng>/Alkbh7<tm1.1Klng> PMID:23572141
- Ap1s2: Ap1s2<em1(IMPC)Mbp>/Ap1s2<em1(IMPC)Mbp>
- Arf2: Arf2<tm1.1(KOMP)Wtsi>/Arf2<tm1.1(KOMP)Wtsi>
- Arid1b: Arid1b<em1(IMPC)Tcp>/Arid1b<+>
- Arpc5l: Arpc5l<tm1.1(KOMP)Vlcg>/Arpc5l<+>
- Arv1: Arv1<tm1.2Radr>/Arv1<tm1.2Radr> PMID:26479315; Arv1<tm1.2Geno>/Arv1<tm1.2Geno> PMID:29491146
- Atp13a3: Atp13a3<em1(IMPC)J>/Atp13a3<em1(IMPC)J>
- Atp8b1: Atp8b1<em1(IMPC)Tcp>/Atp8b1<em1(IMPC)Tcp>
- Atrip: Atrip<tm1b(KOMP)Wtsi>/Atrip<+>
- Baz2a: Baz2a<em1(IMPC)Tcp>/Baz2a<em1(IMPC)Tcp>
- Bhlhe40: Bhlhe40<tm1b(KOMP)Wtsi>/Bhlhe40<tm1b(KOMP)Wtsi>
- C1qtnf5 (C1q and tumor necrosis factor related protein 5): C1qtnf5<tm1(KOMP)Vlcg>/C1qtnf5<tm1(KOMP)Vlcg> PMID:27143553
- Cacna1b: Cacna1b<tm1b(KOMP)Wtsi>/Cacna1b<tm1b(KOMP)Wtsi>
- Camk1: Camk1<tm2b(EUCOMM)Hmgu>/Camk1<tm2b(EUCOMM)Hmgu>
- Cast: Cast<tm1.1(KOMP)Vlcg>/Cast<tm1.1(KOMP)Vlcg>
- Cbx6: Cbx6<tm1a(EUCOMM)Wtsi>/Cbx6<tm1a(EUCOMM)Wtsi>
- Ccdc88b: Ccdc88b<em1(IMPC)Tcp>/Ccdc88b<em1(IMPC)Tcp>
- Ccl25: Ccl25<em1(IMPC)H>/Ccl25<em1(IMPC)H>
- Cd36: Cd36<tm1Mfe>/Cd36<tm1Mfe> PMID:10383407; Cd36<em1(IMPC)Mbp>/Cd36<em1(IMPC)Mbp>
- Cdh23: Cdh23<tm2b(EUCOMM)Wtsi>/Cdh23<tm2b(EUCOMM)Wtsi>
- Ces1g: Ces1g<tm1Reli>/Ces1g<tm1Reli> PMID:22806626
- Chp2: Chp2<tm1b(KOMP)Mbp>/Chp2<+>
- Cimip7: BC048562<tm1b(KOMP)Wtsi>/BC048562<tm1b(KOMP)Wtsi>
- Cldn12: Cldn12<tm1.1(KOMP)Vlcg>/Cldn12<tm1.1(KOMP)Vlcg> PMID:31511021
- Cldn13: Cldn13<tm1.1(KOMP)Vlcg>/Cldn13<tm1.1(KOMP)Vlcg>; Cldn13<em1(IMPC)J>/Cldn13<em1(IMPC)J>
- Clu: Clu<tm1b(EUCOMM)Hmgu>/Clu<tm1b(EUCOMM)Hmgu>
- Cluh: Cluh<tm1.2Eir>/Cluh<tm1.2Eir> PMID:28188211
- Clvs1: Clvs1<tm1.1(KOMP)Vlcg>/Clvs1<tm1.1(KOMP)Vlcg>
- Cnot3 (CCR4-NOT transcription complex, subunit 3): Cnot3<tm1.1Tya>/Cnot3<+> PMID:21897366
- Coq8b: Coq8b<tm1b(EUCOMM)Hmgu>/Coq8b<+>
- Creb3: Creb3<Gt1Mbac>/Creb3<+> PMID:35637262
- Creg2 (cellular repressor of E1A-stimulated genes 2): Creg2<em1(IMPC)J>/Creg2<em1(IMPC)J>
- Crtc2: Crtc2<tm1Mmy>/Crtc2<tm1Mmy> PMID:20133702
- Cry1: Cry1<em1(IMPC)H>/Cry1<em1(IMPC)H>
- Cxcl9: Cxcl9<tm1b(EUCOMM)Wtsi>/Cxcl9<tm1b(EUCOMM)Wtsi>
- Cyb561: Cyb561<tm1b(EUCOMM)Wtsi>/Cyb561<tm1b(EUCOMM)Wtsi>
- Cyb5r3: Cyb5r3<tm1b(KOMP)Wtsi>/Cyb5r3<+>
- Dcun1d3: Dcun1d3<em1(IMPC)Wtsi>/Dcun1d3<em1(IMPC)Wtsi>
- Defb20: Defb20<tm1b(EUCOMM)Hmgu>/Defb20<tm1b(EUCOMM)Hmgu>
- Dgkd (diacylglycerol kinase, delta): Dgkd<em1(IMPC)H>/Dgkd<+>
- Dlgap4: Dlgap4<tm1b(KOMP)Wtsi>/Dlgap4<+>
- Dsc3: Dsc3<tm1b(EUCOMM)Wtsi>/Dsc3<+>
- Egfem1 (EGF-like and EMI domain containing 1): Egfem1<em1(IMPC)J>/Egfem1<em1(IMPC)J>
- Ehf: Ehf<em1(IMPC)Kmpc>/Ehf<em1(IMPC)Kmpc>
- Elmo1: Elmo1<tm1a(EUCOMM)Wtsi>/Elmo1<tm1a(EUCOMM)Wtsi>
- Emc10: Emc10<tm1b(EUCOMM)Wtsi>/Emc10<tm1b(EUCOMM)Wtsi>
- Eml1: Eml1<em1(IMPC)Wtsi>/Eml1<em1(IMPC)Wtsi>
- Evi5: Evi5<tm1a(KOMP)Wtsi>/Evi5<tm1a(KOMP)Wtsi>
- Exoc3: Exoc3<tm2b(EUCOMM)Hmgu>/Exoc3<+>
- Fbxo2: Fbxo2<tm1b(EUCOMM)Wtsi>/Fbxo2<tm1b(EUCOMM)Wtsi>
- Fhip1b: Fhip1b<em1(IMPC)Tcp>/Fhip1b<em1(IMPC)Tcp>
- Fmo5 (flavin containing monooxygenase 5): Fmo5<tm1Eshe>/Fmo5<tm1Eshe> PMID:26049045
- Foxa3: Foxa3<tm1Khk>/Foxa3<tm1Khk> PMID:11546810
- Foxo6 (forkhead box O6): Foxo6<tm1(KOMP)Vlcg>/Foxo6<tm1(KOMP)Vlcg> PMID:25944898
- Fstl1: Fstl1<tm1b(EUCOMM)Hmgu>/Fstl1<tm1b(EUCOMM)Hmgu>
- Gabra2: Gabra2<em1(IMPC)H>/Gabra2<em1(IMPC)H>
- Gbe1: Gbe1<tm2.1Hoa>/Gbe1<tm2.1Hoa> PMID:26385640
- Gcgr: Gcgr<tm1.1(KOMP)Vlcg>/Gcgr<tm1.1(KOMP)Vlcg>; Gcgr<em1Tshu>/Gcgr<em1Tshu> PMID:31230984; Gcgr<em2Smoc>/Gcgr<em2Smoc> PMID:32677665
- Gh: Gh<tm1.1(KOMP)Vlcg>/Gh<tm1.1(KOMP)Vlcg>
- Ghr: Ghr<tm1Jjk>/Ghr<tm1Jjk> PMID:10974652
- Ghrh: Ghrh<tm1b(EUCOMM)Wtsi>/Ghrh<tm1b(EUCOMM)Wtsi>
- Gkn2: Gkn2<tm1.1(KOMP)Vlcg>/Gkn2<tm1.1(KOMP)Vlcg>
- Gls2: Gls2<em1Xen>/Gls2<em1Xen> PMID:29578539
- Gnao1: Gnao1<tm1b(EUCOMM)Hmgu>/Gnao1<+>
- Gpc4: Gpc4<tm2b(EUCOMM)Wtsi>/Y
- Gpr82: Gpr82<tm1Shbg>/Y PMID:22216272
- Gramd1c: Gramd1c<tm1b(KOMP)Wtsi>/Gramd1c<tm1b(KOMP)Wtsi>
- Gtpbp10: Gtpbp10<tm1b(KOMP)Mbp>/Gtpbp10<tm1b(KOMP)Mbp>
- Gys2: Gys2<m1Btlr>/Gys2<m1Btlr>; Gys2<m2Btlr>/Gys2<m2Btlr>
- H13: H13<tm1b(KOMP)Wtsi>/H13<+>
- Hadhb: Hadhb<em1(IMPC)Bay>/Hadhb<+>
- Hc: Hc<tm1b(EUCOMM)Wtsi>/Hc<tm1b(EUCOMM)Wtsi>
- Hecw1: Hecw1<tm2b(EUCOMM)Hmgu>/Hecw1<tm2b(EUCOMM)Hmgu>
- Helz2: Helz2<tm1Tesa>/Helz2<tm1Tesa> PMID:25004093
- Hibadh: Hibadh<tm1b(EUCOMM)Wtsi>/Hibadh<tm1b(EUCOMM)Wtsi>
- Hoxc12: Hoxc12<tm1.1(KOMP)Vlcg>/Hoxc12<tm1.1(KOMP)Vlcg>
- Htr7: Htr7<tm1b(KOMP)Wtsi>/Htr7<tm1b(KOMP)Wtsi>
- Hyal6: Hyal6<em1(IMPC)H>/Hyal6<em1(IMPC)H>
- Igf2bp2: Igf2bp2<tm1Mini>/Igf2bp2<tm1Mini> PMID:25863250
- Impact: Impact<tm1.1Casb>/Impact<tm1.1Casb> PMID:31166980
- Irf8: Irf8<tm1b(KOMP)Wtsi>/Irf8<tm1b(KOMP)Wtsi>
- Irgm1: Irgm1<em1(IMPC)Wtsi>/Irgm1<em1(IMPC)Wtsi>
- Irx3: Irx3<em2(IMPC)H>/Irx3<em2(IMPC)H>
- Itch: Itch<tm1b(EUCOMM)Hmgu>/Itch<tm1b(EUCOMM)Hmgu>
- Itga11: Itga11<em1(IMPC)H>/Itga11<em1(IMPC)H>
- Jade2: Jade2<em1(IMPC)Tcp>/Jade2<em1(IMPC)Tcp>
- Jam3: Jam3<tm1.1(KOMP)Vlcg>/Jam3<+>
- Jmjd4: Jmjd4<em1(IMPC)Wtsi>/Jmjd4<em1(IMPC)Wtsi>
- Jup: Jup<tm1.1(KOMP)Vlcg>/Jup<+>
- Kcnj11: Kcnj11<tm1b(EUCOMM)Wtsi>/Kcnj11<tm1b(EUCOMM)Wtsi>
- Kif21a: Kif21a<tm1b(EUCOMM)Hmgu>/Kif21a<+>
- Klhl32: Klhl32<em1(IMPC)J>/Klhl32<em1(IMPC)J>
- Lpin2: Lpin2<tm1Reue>/Lpin2<tm1Reue> PMID:22908270
- Macir: Macir<tm1.1(KOMP)Vlcg>/Macir<+>
- Map3k1: Map3k1<tm1a(KOMP)Wtsi>/Map3k1<+>
- Mapk15: Mapk15<tm1b(EUCOMM)Hmgu>/Mapk15<tm1b(EUCOMM)Hmgu>
- Mars2: Mars2<tm1.1(KOMP)Vlcg>/Mars2<+>
- Masp1: Masp1<tm1.1(KOMP)Vlcg>/Masp1<tm1.1(KOMP)Vlcg>
- Mep1a: Mep1a<tm1a(KOMP)Wtsi>/Mep1a<tm1a(KOMP)Wtsi>
- Mir184: Mir184<tm1Ics>/Mir184<tm1Ics> PMID:24361012
- Mirc13: Mirc13<tm1.1Mtm>/Mirc13<tm1.1Mtm> PMID:29093267
- Mkrn3: Mkrn3<em1(IMPC)Tcp>/Mkrn3<em1(IMPC)Tcp>
- Mon1a: Mon1a<em1(IMPC)J>/Mon1a<em1(IMPC)J>
- Mpz: Mpz<em1(IMPC)Tcp>/Mpz<em1(IMPC)Tcp>
- Msi2: Msi2<em1(IMPC)Mbp>/Msi2<em1(IMPC)Mbp>
- Nadk2: Nadk2<em1(IMPC)J>/Nadk2<+>
- Ncoa1: Ncoa1<tm1.1(KOMP)Vlcg>/Ncoa1<tm1.1(KOMP)Vlcg>
- Ndrg1: Ndrg1<tm2b(KOMP)Wtsi>/Ndrg1<tm2b(KOMP)Wtsi>
- Nfatc4: Nfatc4<tm1.1(KOMP)Vlcg>/Nfatc4<tm1.1(KOMP)Vlcg>
- Nobox: Nobox<tm1.1(KOMP)Vlcg>/Nobox<+>
- Nos3 (nitric oxide synthase 3, endothelial cell): Nos3<em1(IMPC)Mbp>/Nos3<em1(IMPC)Mbp>
- Nrxn1: Nrxn1<tm1b(KOMP)Wtsi>/Nrxn1<tm1b(KOMP)Wtsi>
- Nt5dc3: Nt5dc3<em1(IMPC)J>/Nt5dc3<em1(IMPC)J>
- Or12d17: Or12d17<em1Cya>/Or12d17<em1Cya> PMID:35108512
- Or4m1: Or4m1<em1Tshu>/Or4m1<em1Tshu> PMID:31230984
- P2ry14: P2ry14<em1(IMPC)H>/P2ry14<em1(IMPC)H>
- Paox: Paox<tm1.1(KOMP)Wtsi>/Paox<tm1.1(KOMP)Wtsi>
- Patl1: Patl1<tm1b(EUCOMM)Wtsi>/Patl1<+>
- Phkb: Phkb<em1(IMPC)J>/Phkb<+> PMID:36077341
- Pigc: Pigc<em1(IMPC)J>/Pigc<+>
- Pkd2l2: Pkd2l2<tm1b(EUCOMM)Wtsi>/Pkd2l2<tm1b(EUCOMM)Wtsi>
- Pkn1: Pkn1<tm1b(KOMP)Wtsi>/Pkn1<tm1b(KOMP)Wtsi>
- Pkn3: Pkn3<tm1.1(KOMP)Vlcg>/Pkn3<tm1.1(KOMP)Vlcg>
- Plac9: Plac9<tm1b(EUCOMM)Hmgu>/Plac9<tm1b(EUCOMM)Hmgu>
- Poc1a: Poc1a<tm1.1(KOMP)Mbp>/Poc1a<+>
- Pou2af3 (POU class 2 homeobox associating factor 3): Pou2af3<tm1b(NCOM)Mfgc>/Pou2af3<tm1b(NCOM)Mfgc>
- Ppm1a: Ppm1a<tm1b(EUCOMM)Hmgu>/Ppm1a<tm1b(EUCOMM)Hmgu>
- Prag1: Prag1<em2(IMPC)Tcp>/Prag1<em2(IMPC)Tcp>
- Prkaa2: Prkaa2<tm1b(EUCOMM)Hmgu>/Prkaa2<tm1b(EUCOMM)Hmgu>
- Prkab1: Prkab1<em1(IMPC)J>/Prkab1<em1(IMPC)J>
- Pygl (liver glycogen phosphorylase): Pygl<tm1a(KOMP)Wtsi>/Pygl<tm1a(KOMP)Wtsi> PMID:31701076
- Qsox1 (quiescin Q6 sulfhydryl oxidase 1): Qsox1<em1(IMPC)Kmpc>/Qsox1<em1(IMPC)Kmpc>
- Rab39b: Rab39b<em1(IMPC)Tcp>/Rab39b<em1(IMPC)Tcp>
- Rapgef4: Rapgef4<em1(IMPC)H>/Rapgef4<em1(IMPC)H>
- Rbm6: Rbm6<em1(IMPC)J>/Rbm6<em1(IMPC)J>
- Rbp1: Rbp1<tm2b(EUCOMM)Hmgu>/Rbp1<tm2b(EUCOMM)Hmgu>
- Rexo2: Rexo2<tm1b(EUCOMM)Wtsi>/Rexo2<+>
- Rfx7: Rfx7<tm2b(EUCOMM)Hmgu>/Rfx7<+>
- Rgs2: Rgs2<em1(IMPC)H>/Rgs2<em1(IMPC)H>
- Rnf10: Rnf10<tm1b(KOMP)Wtsi>/Rnf10<tm1b(KOMP)Wtsi>
- Rnps1: Rnps1<em1(IMPC)Hmgu>/Rnps1<+>
- Robo4: Robo4<tm1Kzh>/Robo4<tm1Kzh> PMID:30825241
- Rras: Rras<em1(IMPC)H>/Rras<em1(IMPC)H>
- Rrp8: Rrp8<tm1.1(KOMP)Vlcg>/Rrp8<+>
- Sbf1: Sbf1<em1(IMPC)Mbp>/Sbf1<em1(IMPC)Mbp>
- Scamp2 (secretory carrier membrane protein 2): Scamp2<em1(IMPC)J>/Scamp2<em1(IMPC)J>
- Sec31a: Sec31a<em3(IMPC)H>/Sec31a<+>
- Setd4: Setd4<tm1a(KOMP)Wtsi>/Setd4<tm1a(KOMP)Wtsi>
- Sfxn5: Sfxn5<tm1b(EUCOMM)Hmgu>/Sfxn5<+>
- Sgk3: Sgk3<tm1Dpea>/Sgk3<tm1Dpea> PMID:15971077
- Slc24a5: Slc24a5<tm1b(KOMP)Mbp>/Slc24a5<tm1b(KOMP)Mbp>
- Slc43a2: Slc43a2<Gt(258C1)Cmhd>/Slc43a2<Gt(258C1)Cmhd> PMID:25480797
- Slc6a6: Slc6a6<em1(IMPC)Mbp>/Slc6a6<em1(IMPC)Mbp>
- Slc6a8: Slc6a8<tm1e(KOMP)Wtsi>/Y PMID:30013483
- Sox17: Sox17<SHIVA>/Sox17<+> PMID:25141153
- Sp5: Sp5<tm1b(KOMP)Wtsi>/Sp5<tm1b(KOMP)Wtsi>
- Spata7: Spata7<tm1.1(KOMP)Vlcg>/Spata7<tm1.1(KOMP)Vlcg>
- Spock1: Spock1<em1(IMPC)H>/Spock1<em1(IMPC)H>
- Spry4: Spry4<tm1b(KOMP)Mbp>/Spry4<tm1b(KOMP)Mbp>
- Sptssb: Sptssb<tm1b(KOMP)Mbp>/Sptssb<tm1b(KOMP)Mbp>
- Srp9: Srp9<tm1.1(KOMP)Vlcg>/Srp9<+>
- Stox2: Stox2<tm2b(EUCOMM)Hmgu>/Stox2<+>
- Tafa2: Tafa2<em1(IMPC)H>/Tafa2<em1(IMPC)H>
- Tars3: Tars3<em1Smoc>/Tars3<em1Smoc> PMID:37059185
- Tcerg1l: Tcerg1l<tm1a(KOMP)Wtsi>/Tcerg1l<tm1a(KOMP)Wtsi>
- Tenm4: Tenm4<em1(IMPC)Tcp>/Tenm4<em1(IMPC)Tcp>
- Tiparp: Tiparp<Gt(ROSA)79Sor>/Tiparp<Gt(ROSA)79Sor> PMID:25975270
- Tmem260: Tmem260<tm1a(KOMP)Wtsi>/Tmem260<tm1a(KOMP)Wtsi>
- Tmem79: Tmem79<tm1.1(KOMP)Wtsi>/Tmem79<tm1.1(KOMP)Wtsi>
- Tmtc4: Tmtc4<tm1.1(KOMP)Vlcg>/Tmtc4<tm1.1(KOMP)Vlcg>
- Tnfaip3: Tnfaip3<m1Apb>/Tnfaip3<m1Apb> PMID:35464428
- Tnni2: Tnni2<tm1.1(KOMP)Vlcg>/Tnni2<+>
- Traj18: Traj18<em1Hwata>/Traj18<em1Hwata> PMID:28986544
- Trim39: Trim39<tm1b(EUCOMM)Hmgu>/Trim39<tm1b(EUCOMM)Hmgu>
- Trim55: Trim55<tm2b(EUCOMM)Hmgu>/Trim55<tm2b(EUCOMM)Hmgu>
- Trps1: Trps1<em1(IMPC)Wtsi>/Trps1<+>
- Tspan13: Tspan13<em1(IMPC)Kmpc>/Tspan13<em1(IMPC)Kmpc>
- Tubb4a: Tubb4a<tm1.1(KOMP)Wtsi>/Tubb4a<tm1.1(KOMP)Wtsi>
- Tulp3: Tulp3<tm1b(EUCOMM)Hmgu>/Tulp3<+>
- Usp15: Usp15<tm1b(EUCOMM)Wtsi>/Usp15<tm1b(EUCOMM)Wtsi>
- Vegfb: Vegfb<tm1b(EUCOMM)Hmgu>/Vegfb<tm1b(EUCOMM)Hmgu>
- Vti1a: Vti1a<tm1.1(KOMP)Vlcg>/Vti1a<tm1.1(KOMP)Vlcg>
- Wdtc1: Wdtc1<tm1a(KOMP)Wtsi>/Wdtc1<tm1a(KOMP)Wtsi>
- Wwp1: Wwp1<em1(IMPC)H>/Wwp1<em1(IMPC)H>
- Zbtb22: Zbtb22<em1Yga>/Zbtb22<em1Yga> PMID:37154299
